Organism: Homo sapiens
Source: Enrichr library Rummagene signatures
Set type: gene sets mined from supplementary tables of open-access papers
Resource: https://rummagene.com/

Labelled up (34):
ACOT1, ACOT2, ANGPTL4, ASPA, BMF, DHCR7, ECH1, ECI2, FADS1, FCRLA, HTR2B, LDLR, LSS, MSMO1, MT1X, MT2A, OSBPL9, PDK4, PLIN2, PRUNE2, SLC2A10, SNAI2, SQLE, SSX1, SSX2,
SSX2B, SSX3, SSX4, SSX4B, SSX5, SSX6P, SSX7, SSX8P, SSX9P

Gene list: PMC5632686-mv-v23-680.nxml--Up In MCTS Vs Uncultured Tumours
Study: PMC5632686
